# NADH dehydrogenase (ubiquinone) activity

Organism: Aspergillus nidulans FGSC A4
Source: Gene Ontology annotations
Aspect: molecular function
Evidence codes: IBA biological aspect of ancestor; IEA electronic annotation; ISO sequence orthology

Catalysis of the reaction: NADH + ubiquinone + 5 H+(in) = NAD+ + ubiquinol + 4 H+(out).

Genes annotated directly (9):
- ANID_20008 (NADH-ubiquinone oxidoreductase subunit 4): enables, IEA | contributes to, ISO PMID:2530353
- ANIA_02414 (protein ndiD): contributes to, IBA
- ANID_20007 (NADH-ubiquinone oxidoreductase subunit 1): contributes to, ISO PMID:2530353
- ANID_20000 (NADH-ubiquinone oxidoreductase subunit 4L): enables, IEA | contributes to, ISO PMID:2530353
- ANIA_11251 (NuoB/complex I 20 kDa subunit family protein): enables, IBA; IEA
- ANIA_04297 (NuoB/complex I 20 kDa subunit family protein): enables, IBA; IEA
- ANID_20001 (NADH-ubiquinone oxidoreductase subunit 5): enables, IEA | contributes to, ISO PMID:2530353
- ANID_20002 (NADH-ubiquinone oxidoreductase subunit 2): contributes to, IBA; ISO PMID:2530353 | enables, IEA
- ANID_20018 (NADH-ubiquinone oxidoreductase subunit 3): enables, IBA; IEA | contributes to, ISO PMID:2530353

Genes annotated directly: enables, IEA (5):
- ANIA_06077 (complex I 24 kDa subunit family protein)
- ANIA_10229 (complex I 30 kDa subunit family protein)
- ANID_20011 (NADH-ubiquinone oxidoreductase subunit 6)
- ANIA_05629 (NADH-quinone oxidoreductase subunit ndiA)
- ANIA_04288 (putative NADH-ubiquinone oxidoreductase, subunit G)

Identifier: GO:0008137
Synonyms: ubiquinone reductase activity
Parent terms: is a NADH dehydrogenase activity; is a electron transfer activity; is a proton transmembrane transporter activity; is a oxidoreduction-driven active transmembrane transporter activity; is a oxidoreductase activity, acting on NAD(P)H, quinone or similar compound as acceptor; is a active monoatomic ion transmembrane transporter activity
